# PMC3074206-NIHMS251599-supplement-2.xls-up-regulated-Unnamed 19

Organism: Homo sapiens
Source: Enrichr library Rummagene signatures
Set type: gene sets mined from supplementary tables of open-access papers
Resource: https://rummagene.com/

Labelled up (111):
- ACTG2 (actin gamma 2, smooth muscle)
- ASF1B (anti-silencing function 1B histone chaperone)
- BIRC5 (baculoviral IAP repeat containing 5)
- BTG4 (BTG anti-proliferation factor 4)
- C3 (complement C3)
- CBR3 (carbonyl reductase 3)
- CD93 (CD93 molecule)
- CDC42EP3 (CDC42 effector protein 3)
- CDC7 (cell division cycle 7)
- CDCA5 (cell division cycle associated 5)
- CDCA8 (cell division cycle associated 8)
- CENPH (centromere protein H)
- CENPI (centromere protein I)
- CENPN (centromere protein N)
- CENPQ (centromere protein Q)
- CH25H (cholesterol 25-hydroxylase)
- CHI3L1 (chitinase 3 like 1)
- CHST7 (carbohydrate sulfotransferase 7)
- CHTF18 (chromosome transmission fidelity factor 18)
- CIAPIN1 (cytokine induced apoptosis inhibitor 1)
- CLSPN (claspin)
- COPG1 (coat protein complex I subunit gamma 1)
- COQ10B (coenzyme Q10B)
- CXCL1 (C-X-C motif chemokine ligand 1)
- CXCL10 (C-X-C motif chemokine ligand 10)
- CXCL2 (C-X-C motif chemokine ligand 2)
- CXCL3 (C-X-C motif chemokine ligand 3)
- CYP51A1 (cytochrome P450 family 51 subfamily A member 1)
- DDX46 (DEAD-box helicase 46)
- EDN1 (endothelin 1)
- EIF4E2 (eukaryotic translation initiation factor 4E family member 2)
- F8A1 (coagulation factor VIII associated 1)
- F8A2 (coagulation factor VIII associated 2)
- F8A3 (coagulation factor VIII associated 3)
- FEN1 (flap structure-specific endonuclease 1)
- GAS6 (growth arrest specific 6)
- GCH1 (GTP cyclohydrolase 1)
- GEMIN6 (gem nuclear organelle associated protein 6)
- GRK5 (G protein-coupled receptor kinase 5)
- H1-2 (H1.2 linker histone, cluster member)
- H2AC21 (H2A clustered histone 21)
- H2BC11 (H2B clustered histone 11)
- H2BC13 (H2B clustered histone 13)
- H2BC5 (H2B clustered histone 5)
- HASPIN (histone H3 associated protein kinase)
- HCCS (holocytochrome c synthase)
- HGH1 (HGH1 cochaperone)
- HP (haptoglobin)
- HPR (haptoglobin-related protein)
- IGFBP2 (insulin like growth factor binding protein 2)
- IGFBP7 (insulin like growth factor binding protein 7)
- IL33 (interleukin 33)
- ITGA1 (integrin subunit alpha 1)
- LCN2 (lipocalin 2)
- LIG1 (DNA ligase 1)
- MAD2L1 (mitotic arrest deficient 2 like 1)
- MCM10 (minichromosome maintenance 10 replication initiation factor)
- MCM5 (minichromosome maintenance complex component 5)
- MEOX1 (mesenchyme homeobox 1)
- MID1IP1 (MID1 interacting protein 1)
- MMP13 (matrix metallopeptidase 13)
- MMP3 (matrix metallopeptidase 3)
- MTHFD1 (methylenetetrahydrofolate dehydrogenase, cyclohydrolase and formyltetrahydrofolate synthetase 1)
- NFKBIA (NFKB inhibitor alpha)
- NHP2 (NHP2 ribonucleoprotein)
- NOL10 (nucleolar protein 10)
- NOP56 (NOP56 ribonucleoprotein)
- NUDT19 (nudix hydrolase 19)
- NUP93 (nucleoporin 93)
- PBK (PDZ binding kinase)
- PCNA (proliferating cell nuclear antigen)
- PCOLCE2 (procollagen C-endopeptidase enhancer 2)
- PDGFRL (platelet derived growth factor receptor like)
- PLAC8 (placenta associated 8)
- PLPP3 (phospholipid phosphatase 3)
- PLSCR1 (phospholipid scramblase 1)
- PMF1 (polyamine modulated factor 1)
- PMF1-BGLAP (PMF1-BGLAP readthrough)
- PMVK (phosphomevalonate kinase)
- POP5 (POP5 ribonuclease P/MRP subunit)
- PPBP (pro-platelet basic protein)
- PTX3 (pentraxin 3)
- RANGAP1 (Ran GTPase activating protein 1)
- RNASEH2C (ribonuclease H2 subunit C)
- RPA2 (replication protein A2)
- RRM2 (ribonucleotide reductase regulatory subunit M2)
- RRP12 (ribosomal RNA processing 12 homolog)
- RSPO2 (R-spondin 2)
- S100A8 (S100 calcium binding protein A8)
- SAMHD1 (SAM and HD domain containing deoxynucleoside triphosphate triphosphohydrolase 1)
- SEMA3C (semaphorin 3C)
- SLC25A5 (solute carrier family 25 member 5)
- SLC2A6 (solute carrier family 2 member 6)
- SLIT2 (slit guidance ligand 2)
- SLPI (secretory leukocyte peptidase inhibitor)
- SMPDL3B (sphingomyelin phosphodiesterase acid like 3B)
- SNAPC4 (small nuclear RNA activating complex polypeptide 4)
- SOD2 (superoxide dismutase 2)
- SPAG5 (sperm associated antigen 5)
- SPC25 (SPC25 component of NDC80 kinetochore complex)
- SPDL1 (spindle apparatus coiled-coil protein 1)
- SRM (spermidine synthase)
- SVEP1 (sushi, von Willebrand factor type A, EGF and pentraxin domain containing 1)
- TCF19 (transcription factor 19)
- THAP3 (THAP domain containing 3)
- THBS1 (thrombospondin 1)
- TMED8 (transmembrane p24 trafficking protein family member 8)
- TMEM97 (transmembrane protein 97)
- TNFRSF12A (TNF receptor superfamily member 12A)
- TUBG1 (tubulin gamma 1)
- WDR75 (WD repeat domain 75)

Study: PMC3074206
